# ZNF362 human tf ARCHS4 coexpression

Organism: Homo sapiens
Source: Enrichr library ARCHS4 TFs Coexp
Set type: genes whose expression correlates most with the named gene across public RNA-seq samples
Resource: http://amp.pharm.mssm.edu/archs4

Genes (299):
AP2A2, LTBP3, ADGRB2, AKAP8L, ADGRB1, PBX1, ERP29P1, SGSM2, BCL9, RTL8C, SKI, VPS39, DDAH2, H3-3A, GATAD2B, GGT7, MLLT1, RNF220, NCK2, REC8, AUTS2, MICAL1, PCGF2, NLGN2, CNTFR,
FBRSL1, CPXM1, TAB1, DCHS1, NRXN2, NRSN2, ZNF358, TLE5, CRTC1, ADD1, JUND, TSC2, SH2B1, NOL4L, RP11-162A23.5, PTPRS, MAPK3, ZNF444, POU3F3, CTNND2, BRD4, BRD3, TP53I11, QSOX2, GAA,
FZD3, ISYNA1, RNF44, BCORL1, NYNRIN, CCDC92, ZDHHC8, ZNF865, NSD3, MARCKSL1, HRH1, SOX12, AVPR1B, PIK3R2, EVI5L, SELENON, SNRNP70, WSCD1, ARID1A, NISCH, DMPK, GDI1, PRRC2B, PLCG1, PHF2,
RALGDS, USF2, AC068491.3, ARHGEF40, GNAO1, TTYH3, PIANP, SF1, VANGL2, RAI1, RERE, VASH1, FAM197Y3, GPSM1, RING1, NRN1, CTNNBIP1, UBB, RGMA, TMEM94, EFCC1, C11orf68, PRR12, NAV1, DVL3,
DPYSL4, PKD1, SRCAP, H1-10, APBA2, UBALD1, MED12, CIRBP, SRRM2, ZMIZ1, DVL2, ADGRL3, PACS1, FAAH, THRA, MACROH2A1, MTA1, MXD4, WDTC1, OBSL1, EHMT2, RTL8A, RSAD1, MN1, MPL,
RP11-157D18.2, FLYWCH1, ATAT1, LDB1, APLP1, ZBTB12, MAPK11, RAMP2, CADM4, ACAP3, SLC38A10, ULK1, SP2, PIP5K1C, TNRC6C, DPYSL5, PTMS, SLC22A17, MAP7D1, CELSR2, VGLL4, RTF1, RP3-403A15.5, SRCIN1, NCAM1,
ANO8, MAPK8IP3, NCKAP5, GIT1, SMIM45, CDH24, TUBB2B, SYNGAP1, HS6ST1, SMARCA4, NREP, KMT2D, GNAI2, CLIP3, CMIP, ADAMTS10, SLC25A29, MATCAP1, MBD3, LRCH4, ZNF853, CD34, ARNT2, BTBD2, SMARCB1,
RP11-320A16.1, HGSNAT, PLPPR2, ARHGAP33, MTCL2, HES1, NOTCH1, TSPAN18, LLGL1, STK25, CREBBP, SSBP3, LRP3, GJA4, MAGED4B, ATN1, TMEM259, ADGRL1, SAPCD1, RFNG, SEPTIN3, DLGAP4, NR2F1, CC2D1A, MED25,
PCBP4, ARRDC5, PTPRD, RAB11FIP3, WNK2, FRMD4A, CNPY1, CPNE2, AGAP3, SMARCC2, TMEM184B, ZFAND3, UBQLN2, NCOR2, INPP5A, WIZ, RIPOR1, MEGF8, RP4-775C13.1, ATP1B2, PDZRN3, PBX2, PTOV1, SLC35E2B, SMARCD3,
SBK1, BAHCC1, NUMA1, MGRN1, DNAAF9, GRIK3, CIC, PHF21A, GPR27, CRMP1, FBXL7, GSK3A, NPDC1, VPS72, TNPO2, CADM3, B4GALNT4, NTF4, FZD2, TBKBP1, LRRC20, CASKIN2, RXRB, RAB11B, TNRC18,
CDK5RAP3, ZFP36L1, NME4, SRSF9, SULT1C4, DPYSL3, CSNK1E, ZSWIM6, JUN, HECW2, ADGRG1, HES4, RHBDL3, CACNG7, PACS2, EXOC7, CELSR3, SNN, MUM1, TPSG1, GAP43, SLC25A6, LZTS2, CHD3, APC2,
TTYH2, SLC6A16, EVL, SSBP4, HSPA1A, PRR36, DCTN1, PRKACA, HDAC5, SOX2, RPL31P61, TAF1C, CLSTN3, GIGYF1, STRN4, PIP4K2B, STRIP1, ZMIZ2, ARHGEF17, PRDM8, CTDNEP1, RP11-674I16.1, TBC1D16, ADAMTS7
